# HSF1 (heat shock transcription factor 1)

Organism: Homo sapiens
Source: ChEA3 tissue library, adipose
Content: genes co-expressed with the factor in samples of this tissue

Co-expressed genes (300):
D2HGDH, MIER2, SKIC2, TBC1D10B, RBM14, PRICKLE3, SERTAD3, L3MBTL2, SAMD14, CABLES2, MAP2K3, LSM10, IQCE, GSG1L, ZKSCAN2, GTF2H2C, TPT1P9, C12orf56, RPL29P33, RP11-603B24.1, NOL3, BRDT, RPP38, ANKRD45, MEGF8,
PLPP2, LRRN1, ISYNA1, MARCKSL1P2, CD200R1, NEMP2, MEA1, TPK1, ZNF594, MVB12A, ZFAND3, B9D2, ZNF598, ARPC1A, CTD-2026D20.3, AMZ2P1, PACSIN2, TSC22D4, KLF15, CEBPD, MBOAT1, HPGDS, DVL1, SLC75A1, BCL9L,
BCL10, MPPE1, CSNK1G2, SCRIB, NDEL1, RPUSD4, E4F1, GPAA1, SSBP4, RNGTT, SIX5, KLHL21, ZNF254, TMUB1, MIB2, CPTP, ABHD17A, PIGQ, COQ5, GNA11, STAMBPL1, SCAF1, ARHGDIA, TRABD, CACTIN,
TMEM68, ARSA, BTBD2, FAAP20, TELO2, RNF126, MOB3A, RFNG, SLC2A1, RBM42, CTBP1, SF3A2, ZNF579, TRMT61A, IRF2BP1, RABL6, ZDHHC8, CORO1B, HGS, BCAR1, PPP1R16A, AXIN1, POLRMT, LRFN4, PIGT,
ATP13A2, H1-10, LMF2, MBD3, STRN4, CAPN15, FBXW5, PRKAG2, NR1H2, FURIN, UBALD1, LRRC14, MTA1, INTS1, UBE2J2, TTYH3, SIRT6, MCRIP1, TUBGCP4, ZNF628, ALDH16A1, NELFA, C1orf159, FNBP1, CLCN7,
LZTS2, PLEKHG2, SLC38A10, IDUA, ZYX, MAP3K10, FBXL15, FAAP100, NOP53, ZNF865, YIPF2, ZNF787, ZC3H3, UPF1, DPP7, CDC42EP1, CHST3, ABHD16B, UBXN6, RHOT2, AKT1S1, DOHH, NELFB, SGTA, JOSD2,
FZR1, MZT2B, PFKL, TOLLIP, SCAND1, ZNF524, GTPBP6, RNH1, KDELR3, POR, AP5Z1, AJM1, ADAT3, ZNF768, MAP3K4, NDOR1, ACAP3, B4GALT7, FBRSL1, SPPL3, EDC4, WIZ, CHMP6, VPS51, TMEM259,
ZFPM1, BRF1, RAB40C, LMAN2, LIME1, ARHGEF18, ZGPAT, MPG, HOXB4, RABEP2, CFAP410, SOX11, ZNF205, TBL3, PAXX, FASTK, DGCR2, RP11-5A19.5, SCYL1, MED25, RALY, KIAA2013, NPLOC4, PDGFRL, TCF3,
INTS11, STK11, PTDSS2, GAK, PPP1R37, CAVIN3, GPS1, COPE, PHRF1, RAB11B, PPP6R1, DAPK3, RP4-583P15.15, CHMP1A, HMG20B, NUDT22, RBCK1, TMEM250, ARFGAP1, CTB-50L17.10, RAVER1, PIP5K1C, GNB2, SGSM3, LRP3,
ZNF512B, MLLT1, ZBTB17, MAP2K2, CEP170B, FBXL8, GAS2L1, AP2A2, TP53I13, WDR24, TRMT2A, DDA1, ATG4B, MZT2A, RBM10, KLHL17, OGFR, SLC52A2, CHERP, HSPB1, ECI1, CAPN10, ASPSCR1, SELENOM, BACE1,
CEP131, MIIP, PRR22, NOC4L, ZFTRAF1, CHLSN, PIAS4, GMEB2, TSSC4, HSPBP1, GIPC1, SPATA2L, SCAMP4, MROH1, MYPOP, SDF4, ARHGAP39, ULK1, HDAC10, MAFK, ARFRP1, CDC34, CPSF1, MYBBP1A, EMD,
ZNF282, TSR3, MRPL38, MLST8, STK25, BAD, NME3, POLD4, ZBTB45, C19orf25, ATP13A1, RPUSD1, APAF1, ZFPL1, ADCK5, UCKL1, AP3D1, MRPL41, GRAMD1A, ESS2, PLEKHJ1, GGPS1, IKBKG, MACROD1, MAP1S
